# tyrosyl

Organism: Homo sapiens
Source: Harmonizome dataset GeneRIF Biological Term Annotations
Set type: biological term
Association: gene-biological term associations from literature-supported statements describing functions of genes
Measurement: association by literature curation

Genes (27):
- PI4K2B (phosphatidylinositol 4-kinase type 2 beta)
- PTPRO (protein tyrosine phosphatase receptor type O)
- PTGS2 (prostaglandin-endoperoxide synthase 2)
- MMP9 (matrix metallopeptidase 9)
- CAV1 (caveolin 1)
- EGFR (epidermal growth factor receptor)
- EGF (epidermal growth factor)
- SRC (SRC proto-oncogene, non-receptor tyrosine kinase)
- PAK1 (p21 (RAC1) activated kinase 1)
- FLT3 (fms related receptor tyrosine kinase 3)
- VHL (von Hippel-Lindau tumor suppressor)
- MMP3 (matrix metallopeptidase 3)
- MMP7 (matrix metallopeptidase 7)
- GRK2 (G protein-coupled receptor kinase 2)
- MMP2 (matrix metallopeptidase 2)
- CD247 (CD247 molecule)
- PDGFRB (platelet derived growth factor receptor beta)
- MVP (major vault protein)
- PLD2 (phospholipase D2)
- SYK (spleen associated tyrosine kinase)
- TDP2 (tyrosyl-DNA phosphodiesterase 2)
- MAOA (monoamine oxidase A)
- RPS6KB1 (ribosomal protein S6 kinase B1)
- MMP1 (matrix metallopeptidase 1)
- LYN (LYN proto-oncogene, Src family tyrosine kinase)
- PRL (prolactin)
- FLNA (filamin A)
